Transcription factor: PCGF2 (polycomb group ring finger 2)
Species: Homo sapiens
Database: ChEA3 tissue library, liver
Content: genes co-expressed with the factor in samples of this tissue

Co-expressed genes (299):
PIP4K2B, MLLT6, GIT1, ERBB2, TRAF4, RP11-578F21.4, RP11-483E23.2, PHF12, ANKRD30A, RP11-560O20.1, TMEM63C, NXPH1, RP11-2G17.1, PROCA1, ZMAT4, CDK12, GPR179, FGF7P1, SUSD2, LASP1, STARD3, MED1, SSH2, GOLGA8F, AC006449.1,
AC006449.2, IKBKB, BLTP2, MUC6, ALDH3B2, MTCYBP28, FBXL20, TFAP2A, TPO, GRIK1, SUPT6H, CFAP53P1, GREB1, VN1R53P, ANKRD30B, ZNF209P, N4BP3, RSKR, RP11-184J23.2, RAD9A, SEPHS1P1, CYP4Z2P, FGFR1, NUP155, FAM222B,
OR52X1P, RP11-97N10.1, KRT18P47, OR2W6P, PROB1, ARHGAP40, DROSHA, CPLANE1, RP11-64C12.7, C1QBPP2, NUFIP2, MTCL2, BTG3P1, IRGM, PGAP3, TMEM161BP1, RPS20P22, WSB1, CYTH2, PKNOX2, YJEFN3, PDZD2, KMT2D, POTEI, MYO18A,
NLK, ZNF98, SEMA4C, ATP8A2P1, SOCS7, ESR2, LMX1B, POMT2, SLC25A39P1, RAB6C, LLNLR-304A6.2, PRRC2A, RP11-747H7.1, MBD6, PCDHB9, HOXC8, ERAL1, KRTAP12-4, OR4K12P, GRPR, MARK2, SYNE2, SBK1, SRCIN1, ARFGEF3,
GRB7, LA16C-431H6.6, RP11-684B2.5, ATXN2L, AC012513.4, SRCAP, ATAD5, POM121L6P, NLRP5, LLNLF-176F2.1, TULP4, HNRNPA1P14, INPP5J, ITIH6, FAM220BP, DPRXP4, C1orf159, KAT6A, CAPN13, SOX12, RERE, GRAMD4P8, WDR70, PHKBP1, NBEAL2,
RP11-114M1.3, SPINDOC, HLA-V, VN1R35P, OR4P1P, MCF2L, RP11-274B21.2, PPP2R3B, CTD-2046J7.1, RP1-272E8.2, IRX5, SIPA1L3, TFAP2B, NCOA6, SPACA6, KB-1562D12.2, RP11-823P9.3, NPBWR2, RASEF, TBC1D10B, DSP, GLRA3, NR2F2, MYO6, PACS1,
GOSR1, NSD3, FBRS, RBMX2P2, RP11-173M1.3, FAM174B, SMPD4, PCDHGA5, GTF2IRD1, ABCC12, ARHGAP8, ELAPOR1, ZNF385A, RP11-346M5.1, PCDHGB1, CHIT1, PLXNA3, HID1, ZNF609, FUCA1P1, DLGAP4, PRR12, COL6A4P1, RP11-47G4.1, OFD1P17,
TNPO2, TESK1, YLPM1, RP11-338L22.3, RUNX1, TBC1D3P5, FARP1, TAOK1, ESRRB, ACIN1, ARID1A, OR2W2P, RANBP3, GRIK3, GSE1, RP11-797H7.1, SYNGAP1, NFATC4, MACROH2A1, RBM22P1, SLC35E2B, MTA3, SPDYE16, MEX3A, NANOGP7,
RP11-163O19.3, WFIKKN1, SLC4A8, RP11-82O19.2, FLOT2, RP4-808O4.2, POLR2J3, SPDEF, UTP6, SCAMP4, SMARCA4, NOTCH3, PLCG1, PIP5K1C, IFT140, CACYBPP3, RP11-33O4.2, ARFGAP1, RP11-1023L17.2, SEMA3F, RP11-315O8.1, ANKRD30BP1, RP11-457D20.1, RP11-268G12.2, ATAT1,
EFS, BRD4, ANGEL1, MMP17, DVL3, SIN3B, ZC3H14, AC018865.5, CELSR2, SPTLC2, POLN, NUMA1, SAMD1, AC004813.1, CTB-50L17.10, KRTAP4-16, OR4H6P, MNMIP1, ZNF142, SPAG5, RP11-93I21.2, NUTM2B, IQCB2P, NPIPB3, ZFHX2,
AC007040.11, FOXK2, NACC1, RP11-325O24.1, GAMTP2, MDC1, CNOT3, COPS8P2, DPF2, POLR2MP1, SAMD4B, RP11-456A14.1, LRCH4, SETD1A, CNNM4, TEFM, KDELR1, NT5DC2, WASH5P, DOT1L, PTPN23, SRRM2, SPDYE3, NPIPB5, RP11-231C14.4,
SH3GL1, SF3B2, PCDHGB3, TEAD2, NPIPA1, PROM2, RNFT2, VANGL2, GOLGA8A, EML5, SIPA1L1, RASGRF1, FGD1, RPL7P28, PLEKHS1, SF3A2, KCTD9P5, MORC2, MIER2, GDI1, RP1-203C2.2, FOXP4, LZTS2, OR4K7P
